Organism: Mus musculus
Source: TransmiR v3, literature

Activated microRNAs (1):
- mmu-mir-142: PMID 27837403

Transcription factor: Gfi1b (growth factor independent 1B)
